GO term: establishment or maintenance of epithelial cell apical/basal polarity
Species: Canis lupus familiaris
Database: Gene Ontology annotations
Description: Any cellular process that results in the specification, formation or maintenance of the apicobasal polarity of an epithelial cell.
Identifier: GO:0045197
Parent terms: is a establishment or maintenance of apical/basal cell polarity
Child terms with annotated genes: establishment of epithelial cell apical/basal polarity (8); maintenance of epithelial cell apical/basal polarity (3)
Aspect: biological process
Evidence codes: IBA biological aspect of ancestor; IEA electronic annotation

Genes annotated directly: involved in, IEA (16):
- DLG1 (discs large MAGUK scaffold protein 1)
- DLG2 (discs large MAGUK scaffold protein 2)
- DLG4 (discs large MAGUK scaffold protein 4)
- DLK1 (delta like non-canonical Notch ligand 1)
- DLL3 (delta like canonical Notch ligand 3)
- ERBIN (erbb2 interacting protein)
- LOC483087 (disks large homolog 3-like)
- LRRC1 (leucine rich repeat containing 1)
- MARK2 (microtubule affinity regulating kinase 2)
- NOTCH3 (notch receptor 3)
- PARD3 (par-3 family cell polarity regulator)
- PARD6A (par-6 family cell polarity regulator alpha)
- PRKCI (protein kinase C iota)
- SCRIB (scribble planar cell polarity protein)
- SYNJ2BP (synaptojanin 2 binding protein)
- TAX1BP3 (Tax1 binding protein 3)

Genes annotated directly: involved in, IBA (4):
CRB1 PALS1 CRB2 DNER

Genes annotated directly: involved in, IBA; IEA (5):
MTCL1 DLG3 DLK2 LRRC7 PARD3B

Further genes annotated to more specific terms (9):
NHERF1, SH3BP1, WDR1, SYNE4, MYO9A, CAMSAP3, OPHN1, RHOA, CDC42
